GO0030665 clathrin coated vesicle membrane
Homo sapiens, miEAA, miRWalk GO mature

microRNAs (34):
hsa-miR-93-5p hsa-miR-1-3p hsa-miR-92b-3p hsa-miR-22-3p hsa-miR-19b-3p hsa-miR-877-3p hsa-miR-92a-3p hsa-miR-26b-5p hsa-miR-421 hsa-miR-98-5p hsa-miR-335-5p hsa-miR-7-5p hsa-miR-652-3p hsa-miR-320a-3p hsa-miR-106b-5p hsa-miR-181a-5p hsa-miR-155-5p hsa-miR-484 hsa-miR-30a-5p hsa-miR-324-3p hsa-miR-101-3p hsa-miR-18a-3p hsa-miR-192-5p hsa-miR-143-3p hsa-miR-455-3p
hsa-miR-222-3p hsa-miR-145-5p hsa-miR-221-3p hsa-miR-769-3p hsa-miR-124-3p hsa-miR-186-5p hsa-miR-128-3p hsa-miR-214-3p hsa-let-7b-5p
